PD091283
Homo sapiens, Probes & Drugs

Targets (4):
- OPRL1 (opioid related nociceptin receptor 1): cellular pActivity 8.59
- OPRM1 (opioid receptor mu 1): cellular pActivity 6.13
- OPRK1 (opioid receptor kappa 1): cellular pActivity 6.33
- OPRD1 (opioid receptor delta 1): cellular pActivity 6.02
